GO term: RIG-I binding
Species: Bos taurus
Database: Gene Ontology annotations
Description: Binding to RIG-I, a cytosolic pattern recognition receptor that initiates an antiviral signaling pathway upon binding to viral RNA.
Identifier: GO:0039552
Synonyms: DDX58 binding; DDX58/RIG-I binding
Parent terms: is a signaling receptor binding
Aspect: molecular function
Evidence codes: IEA electronic annotation

Genes annotated directly (1):
- SEC14L1 (SEC14 like lipid binding 1): enables, IEA
